ICD10:O2
Homo sapiens, DISEASES (Jensen lab), knowledge channel; confidence from 1 to 5

Genes annotated directly: confidence 5, MedlinePlus (8):
- IGF2BP2 (insulin like growth factor 2 mRNA binding protein 2)
- TCF7L2 (transcription factor 7 like 2)
- IRS1 (insulin receptor substrate 1)
- KCNJ11 (potassium inwardly rectifying channel subfamily J member 11)
- KCNQ1 (potassium voltage-gated channel subfamily Q member 1)
- GCK (glucokinase)
- CDKAL1 (CDKAL1 threonylcarbamoyladenosine tRNA methylthiotransferase)
- MTNR1B (melatonin receptor 1B)
